GO term: UDP-N-acetylglucosamine transmembrane transporter activity
Species: Danio rerio
Database: Gene Ontology annotations
Description: Enables the transfer of a UDP-N-acetylglucosamine from one side of a membrane to the other. N-acetylglucosamine is a substance composed of N-acetylglucosamine, a common structural unit of oligosaccharides, in glycosidic linkage with uridine diphosphate.
Identifier: GO:0005462
Parent terms: is a pyrimidine nucleotide-sugar transmembrane transporter activity
Aspect: molecular function
Evidence codes: IBA biological aspect of ancestor

Genes annotated directly (2):
- slc35b4 (solute carrier family 35 member B4): enables, IBA
- slc35d1b (solute carrier family 35 member D1b): enables, IBA
